Organism: Homo sapiens
Source: Probes & Drugs

Targets (7):
- PLA2G1B (phospholipase A2 group IB): biochemical pActivity 5.24
- AMPC: biochemical pActivity 4.0
- GAA (alpha glucosidase): biochemical pActivity 4.4
- MAPT (microtubule associated protein tau): biochemical pActivity 4.85
- THRB (thyroid hormone receptor beta): biochemical pActivity 4.4
- ATG4B (autophagy related 4B cysteine peptidase): biochemical pActivity 5.21
- POLB (DNA polymerase beta): biochemical pActivity 5.35

Compound: CHLORTETRACYCLINE
